microRNA set: ZSWIM9
Species: Homo sapiens
Database: miEAA, miRTarBase mature

microRNAs (21):
- hsa-miR-6845-3p
- hsa-miR-6769b-3p
- hsa-miR-6072
- hsa-miR-6881-3p
- hsa-miR-370-3p
- hsa-miR-5088-3p
- hsa-miR-3667-3p
- hsa-miR-7111-3p
- hsa-miR-4723-3p
- hsa-miR-670-3p
- hsa-miR-3679-3p
- hsa-miR-208b-5p
- hsa-miR-1238-3p
- hsa-miR-6891-3p
- hsa-miR-208a-5p
- hsa-miR-361-3p
- hsa-miR-1976
- hsa-miR-3183
- hsa-miR-1247-5p
- hsa-miR-6780a-3p
- hsa-miR-6893-3p
